Organism: Mus musculus
Source: Mouse Genome Informatics, Mammalian Phenotype annotations of single-gene genotypes

Genes whose perturbation gives this phenotype (11):
- Adamts7 (ADAM metallopeptidase with thrombospondin type 1 motif 7): Adamts7<tm1a(KOMP)Wtsi>/Adamts7<tm1a(KOMP)Wtsi> PMID:25712208
- Cby1 (chibby family member 1, beta catenin antagonist): Cby1<tm1Ktkm>/Cby1<tm1Ktkm> PMID:21049041
- Ccr4 (C-C motif chemokine receptor 4): Ccr4<tm1Pwr>/Ccr4<tm1Pwr> PMID:12154006
- Clca1 (chloride channel accessory 1): Clca1<tm1.1Lex>/Clca1<tm1.1Lex> PMID:16645179
- Fnip1 (folliculin interacting protein 1): Fnip1<em1(IMPC)Ccpcz>/Fnip1<em1(IMPC)Ccpcz>
- Lamc2 (laminin, gamma 2): Lamc2<jeb>/Lamc2<jeb> PMID:20336083
- Marchf6 (membrane associated ring-CH-type finger 6): Marchf6<tm1b(EUCOMM)Hmgu>/Marchf6<tm1b(EUCOMM)Hmgu>
- Npsr1 (neuropeptide S receptor 1): Npsr1<tm1Bhk>/Npsr1<tm1Bhk> PMID:16829631
- Pald1 (phosphatase domain containing, paladin 1): Pald1<tm1Vlcg>/Pald1<tm1Vlcg> PMID:29133847
- Pla2g4a (phospholipase A2, group IVA (cytosolic, calcium-dependent)): Pla2g4a<tm1Tksh>/Pla2g4a<tm1Tksh> PMID:9403692
- Traj18 (T cell receptor alpha joining 18): Traj18<tm1.1Kro>/Traj18<tm1.1Kro> PMID:26075912

Phenotype: decreased airway resistance
reduced opposition to flow of air caused by the forces of friction, measured as the ratio of driving pressure to the rate of air flow
Identifier: MP:0010936
Parent terms: is a abnormal airway resistance
